Organism: Mus musculus
Source: miEAA, miRWalk GO mature

microRNAs (22):
mmu-miR-101a-3p mmu-miR-136-5p mmu-miR-142a-3p mmu-miR-149-5p mmu-miR-15a-5p mmu-miR-195a-5p mmu-miR-199a-5p mmu-miR-19b-3p mmu-miR-24-3p mmu-miR-30e-5p mmu-miR-340-5p mmu-miR-34a-5p mmu-miR-34b-5p mmu-miR-362-5p mmu-miR-425-5p mmu-miR-433-3p mmu-miR-449a-5p mmu-miR-541-5p mmu-miR-7b-5p mmu-miR-9-5p mmu-miR-93-5p mmu-miR-96-5p

microRNA set: GO0010906 regulation of glucose metabolic process
